Transcription factor: FOXP3 (forkhead box P3)
Species: Homo sapiens
Database: ChEA3, Enrichr query co-occurrence library
Content: the 300 genes that most often appear with the factor in gene lists submitted for enrichment analysis

Co-occurring genes (299):
CXCL10, CTLA4, IL2RA, EGR1, STAT1, TNF, IRF4, CCL5, GATA3, GZMB, CCR7, LEF1, STAT3, PTP4A3, CD40LG, SELL, IL7R, CXCR3, EGR2, CD3E, IL10, IRF1, IFNG, CD28, STAT4,
IRF8, FOS, TINAGL1, MYC, IL1B, SOCS1, CDKN1A, CXCR4, ESR1, ICOS, TNFRSF9, MMP9, PPARG, CD27, ETS1, IL6, ICAM1, TBX21, NFKB1, PAX5, NR5A1, CCL2, NCOA3, LCK, CD5,
CD2, BCL2, IL2RG, RUNX2, JUN, IKZF1, SLAMF1, VDR, AURKB, PRF1, BCL6, CD80, CCR5, IKZF3, PRDM1, SOCS3, ITGAL, CD86, TNFRSF1B, EOMES, CCR2, GFI1, LTB, IL2RB, TNFRSF4,
CD4, CSF2RB, FOXM1, MYB, FASLG, TNFRSF18, BHLHE40, PTPRC, IRF7, RUNX3, ITGB2, GZMA, IKZF2, LTA, TGFB1, CXCL9, CD6, LAG3, CD8A, E2F1, CSF1, ITGAM, CD3D, GATA1, KCNH4,
ZAP70, CD19, FN1, FOSL1, SLAMF7, CEBPB, FOXO1, CCL22, RUNX1, CCR6, DLEC1, MMP25, CD40, HIF1A, PTGS2, FGFR1, CD247, CD79A, MAF, CNOT6, SH2D1A, KIT, AKR1B1, CIITA, CST7,
BTK, ITK, NFKB2, RGS1, CD69, SMAD3, CD3G, CD7, SPI1, STAT5A, BCL3, JAK3, BATF, NCF4, TIGIT, PDCD1, NOTCH1, CD79B, ITGB7, SELPLG, IL1RN, CD96, NFATC1, IRF5, ATF3,
CXXC1, FZR1, PLPPR3, CD83, DUSP4, TNFSF10, IL21R, CXCR6, TP53, IL10RA, SLAMF6, TRAF3, NANOS2, IL18R1, NFATC2, EZH2, RORA, POU2F2, CSTB, MYBL2, IL1A, MELTF, CEBPA, TLR2, VCAM1,
TNFAIP3, PTPN22, IL12RB1, TLR4, IL12RB2, FANCA, CD74, SPIB, HNF4A, MAP4K1, CXCL8, RARA, DPYSL2, KLF4, RELB, COL1A1, BIRC5, VEGFA, CD200R1, IL4, HMOX1, CCR8, CD44, CACNA1A, TFRC,
FASN, NR3C1, TRAF1, FYN, JUNB, CXCL12, LTF, CCL4, CSF1R, GBP5, HAVCR2, CDKN2A, TIMP1, SATB1, THBS1, S100A8, CD22, KLF2, NR4A1, NKG7, ITGAX, IL13, JAK2, CTSW, NOD2,
FOXO3, HIC1, C3, S100A9, CXCR5, CCL3, ZEB1, CD14, CCL20, PLAUR, EGFR, SERPINE1, TLR9, SIT1, TNFSF13B, CSF2, PDGFB, AHR, HMGA1, CPA4, SOX2, CDK6, CXCL13, PDCD1LG2, MS4A2,
NR4A2, CCND1, TCF7, SOX9, NR4A3, HOOK2, CYBB, EGR3, TCF7L2, BRCA1, LCP2, BCL11B, PXDN, CD8B, IDO1, RGS18, POU2AF1, ITGAE, GATA4, CD48, GATA2, PKN1, MKI67, THY1, WAS,
PGF, CD274, LRIG1, FGR, VIM, IL2, CCR1, MRTFA, HNF1A, NAPSA, APOE, P2RY10, ZBP1, CD84, PLEK, MYO1G, NFIL3, GZMK, CD37, PTPRCAP, DPP4, CD72, CCNB1, ITGA4
